Organism: Mus musculus
Source: Mouse Genome Informatics, Mammalian Phenotype annotations of single-gene genotypes

Genes whose perturbation gives this phenotype (6):
- Pde4b (phosphodiesterase 4B, cAMP specific): Pde4b<enu1H>/Pde4b<enu1H> PMID:26272049
- Add2 (adducin 2): Add2<tm1Llp>/Add2<tm1Llp> PMID:15728854
- Stx1a (syntaxin 1A (brain)): Stx1a<tm1Migar>/Stx1a<+> PMID:24136198
- Agrn (agrin): Agrn<tm1Jrs>/Agrn<tm1Jrs> PMID:12221070
- Nrgn (neurogranin): Nrgn<tm1Sut>/Nrgn<tm1Sut> PMID:12097504
- Crebbp (CREB binding protein): Crebbp<tm2Pkb>/Crebbp<tm2Pkb> PMID:26730956

Phenotype: increased post-tetanic potentiation
increase in the size or duration of potentials that persist after tetanic stimulation of central synapses
Identifier: MP:0002923
Synonyms: increased PTP
Parent terms: is a abnormal post-tetanic potentiation
